Gene set: 19118092-TableS2
Species: Homo sapiens
Database: Enrichr library GeneSigDB
Study: PMID:19118092
Set type: gene signatures transcribed from tables of published papers
Resource: https://pubmed.ncbi.nlm.nih.gov/22110038/

Genes (9):
TGFB1, SERPINF1, ELN, CCL6, COL3A1, F2R, TIMP2, IL6ST, CASP12
